Term: mucopolysaccharidosis I
Species: Homo sapiens
Database: DISEASES (Jensen lab), knowledge channel; confidence from 1 to 5
Description: A mucopolysaccharidosis characterized by a deficiency of the lysosomal enzyme alpha-L-iduronidase.
Identifier: DOID:12802
Synonyms: alpha‑L‑iduronidase deficiency; Hurler Scheie Syndrome; IDUA-RELATED CONDITION; iduronidase deficiency disease; Lipochondrodystrophies; Lipochondrodystrophy
Parent terms: is a mucopolysaccharidosis

Genes annotated directly (1):
- IDUA (alpha-L-iduronidase): confidence 5, MedlinePlus
